Organism: Homo sapiens
Source: Enrichr library PFOCR Pathways 2023
Set type: genes read from a pathway figure of a published paper
Resource: https://pfocr.wikipathways.org/

Genes (10):
- BMP2 (bone morphogenetic protein 2)
- BMP4 (bone morphogenetic protein 4)
- BMPR2 (bone morphogenetic protein receptor type 2)
- HES1 (hes family bHLH transcription factor 1)
- ID1 (inhibitor of DNA binding 1)
- ID2 (inhibitor of DNA binding 2)
- ID3 (inhibitor of DNA binding 3)
- MAML1 (mastermind like transcriptional coactivator 1)
- SMAD1 (SMAD family member 1)
- SMAD4 (SMAD family member 4)

Gene set: PMC5488238 F6
Study: PMC5488238
